mitochondrial short-chain enoyl-CoA hydratase 1 deficiency
Homo sapiens, Rat Genome Database disease ontology annotations

A mitochondrial metabolism disease characterized by a spectrum of phenotypes including delayed psychomotor development, neurodegeneration, increased lactic acid, brain lesions in the basal ganglia, and dystonia that has material basis in homozygous or compound heterozygous mutation in the ECHS1 gene on chromosome 10q26.3.

Identifier: DOID:0070540
Synonyms: ECHS1D; ECHS1-RELATED CONDITION; ECHS1-RELATED DISORDERS
Parent terms: is a autosomal recessive disease; is a lipid metabolism disorder; is a Leigh disease; is a amino acid metabolic disorder
Evidence codes: IAGP association of genotype and phenotype; ISS sequence or structural similarity

Genes annotated directly (1):
- ECHS1 (enoyl-CoA hydratase, short chain 1): IAGP from ClinVar; IAGP from OMIM; IAGP from ClinVar PMID:16199547; 6 more
